GO term: template for synthesis of G-rich strand of telomere DNA activity
Species: Rattus norvegicus
Database: Gene Ontology annotations
Description: Provision of the template used by reverse transcriptase to synthesize the G-rich strand of telomeric DNA.
Identifier: GO:0000332
Synonyms: telomerase RNA; telomerase, template
Parent terms: is a DNA template activity; part of telomerase activity
Aspect: molecular function
Evidence codes: ISO sequence orthology; TAS traceable author statement

Genes annotated directly (1):
- Terc (telomerase RNA component): enables, TAS PMID:10423530; ISO
